Organism: Homo sapiens
Source: Harmonizome dataset DisGeNET Gene-Disease Associations
Set type: disease
Association: gene-disease associations curated from genetic association studies
Measurement: genetic association by data aggregation from genome-wide association and other genetic association studies

Genes (11):
PIK3CA, DDX5, ANXA6, POLD3, KHDRBS1, ESR1, BRCA1, IGH, BCL10, FCER2, GATAD2B

Set: Atypical Lobular Breast Hyperplasia
Link: https://www.disgenet.org/browser/0/1/0/C1368920
